microRNA set: Breast cancer (part 1 of 2)
Species: Homo sapiens
Database: miEAA, KEGG mature

microRNAs (1919):
hsa-let-7a-2-3p, hsa-let-7a-3p, hsa-let-7a-5p, hsa-let-7b-3p, hsa-let-7b-5p, hsa-let-7c-3p, hsa-let-7c-5p, hsa-let-7d-5p, hsa-let-7e-5p, hsa-let-7f-1-3p, hsa-let-7f-2-3p, hsa-let-7f-5p, hsa-let-7g-3p, hsa-let-7g-5p, hsa-let-7i-5p, hsa-miR-1-3p, hsa-miR-1-5p, hsa-miR-100-3p, hsa-miR-100-5p, hsa-miR-101-3p, hsa-miR-101-5p, hsa-miR-103a-3p, hsa-miR-103b, hsa-miR-105-5p, hsa-miR-106a-3p,
hsa-miR-106a-5p, hsa-miR-106b-3p, hsa-miR-106b-5p, hsa-miR-107, hsa-miR-10a-3p, hsa-miR-10a-5p, hsa-miR-10b-3p, hsa-miR-10b-5p, hsa-miR-1178-3p, hsa-miR-1178-5p, hsa-miR-1179, hsa-miR-1182, hsa-miR-1185-1-3p, hsa-miR-1185-2-3p, hsa-miR-1193, hsa-miR-1197, hsa-miR-1199-3p, hsa-miR-1200, hsa-miR-1202, hsa-miR-1203, hsa-miR-1206, hsa-miR-1207-3p, hsa-miR-1207-5p, hsa-miR-122-3p, hsa-miR-122-5p,
hsa-miR-1224-3p, hsa-miR-1225-3p, hsa-miR-1226-3p, hsa-miR-1227-3p, hsa-miR-1228-3p, hsa-miR-1229-3p, hsa-miR-122b-3p, hsa-miR-122b-5p, hsa-miR-1231, hsa-miR-1233-3p, hsa-miR-1233-5p, hsa-miR-1234-3p, hsa-miR-1236-3p, hsa-miR-1237-3p, hsa-miR-1237-5p, hsa-miR-1238-3p, hsa-miR-124-3p, hsa-miR-124-5p, hsa-miR-1243, hsa-miR-1244, hsa-miR-1245a, hsa-miR-1245b-3p, hsa-miR-1246, hsa-miR-1247-3p, hsa-miR-1247-5p,
hsa-miR-1248, hsa-miR-1249-5p, hsa-miR-1250-3p, hsa-miR-1252-3p, hsa-miR-1252-5p, hsa-miR-1253, hsa-miR-1255a, hsa-miR-1255b-2-3p, hsa-miR-1255b-5p, hsa-miR-1256, hsa-miR-1257, hsa-miR-1258, hsa-miR-125a-3p, hsa-miR-125a-5p, hsa-miR-125b-1-3p, hsa-miR-125b-2-3p, hsa-miR-125b-5p, hsa-miR-126-3p, hsa-miR-126-5p, hsa-miR-1260a, hsa-miR-1260b, hsa-miR-1262, hsa-miR-1264, hsa-miR-1266-3p, hsa-miR-1267,
hsa-miR-1268a, hsa-miR-1268b, hsa-miR-1270, hsa-miR-1271-3p, hsa-miR-1271-5p, hsa-miR-1272, hsa-miR-1273h-5p, hsa-miR-1275, hsa-miR-1276, hsa-miR-1277-3p, hsa-miR-1277-5p, hsa-miR-1279, hsa-miR-128-1-5p, hsa-miR-128-3p, hsa-miR-1281, hsa-miR-1283, hsa-miR-1284, hsa-miR-1285-3p, hsa-miR-1285-5p, hsa-miR-1286, hsa-miR-1287-5p, hsa-miR-1288-3p, hsa-miR-129-1-3p, hsa-miR-129-2-3p, hsa-miR-129-5p,
hsa-miR-1292-3p, hsa-miR-1293, hsa-miR-1294, hsa-miR-1295b-5p, hsa-miR-1296-3p, hsa-miR-1296-5p, hsa-miR-1297, hsa-miR-1298-5p, hsa-miR-1299, hsa-miR-1301-3p, hsa-miR-1303, hsa-miR-1304-3p, hsa-miR-1304-5p, hsa-miR-1305, hsa-miR-1306-3p, hsa-miR-1307-3p, hsa-miR-130a-3p, hsa-miR-130a-5p, hsa-miR-130b-3p, hsa-miR-130b-5p, hsa-miR-132-3p, hsa-miR-1321, hsa-miR-1324, hsa-miR-133a-3p, hsa-miR-133a-5p,
hsa-miR-133b, hsa-miR-134-3p, hsa-miR-134-5p, hsa-miR-1343-3p, hsa-miR-1343-5p, hsa-miR-135a-5p, hsa-miR-135b-3p, hsa-miR-135b-5p, hsa-miR-136-3p, hsa-miR-136-5p, hsa-miR-137-3p, hsa-miR-138-1-3p, hsa-miR-138-2-3p, hsa-miR-138-5p, hsa-miR-139-3p, hsa-miR-139-5p, hsa-miR-140-3p, hsa-miR-140-5p, hsa-miR-141-3p, hsa-miR-141-5p, hsa-miR-142-3p, hsa-miR-142-5p, hsa-miR-143-3p, hsa-miR-143-5p, hsa-miR-144-3p,
hsa-miR-145-3p, hsa-miR-145-5p, hsa-miR-1468-3p, hsa-miR-146a-3p, hsa-miR-146a-5p, hsa-miR-146b-5p, hsa-miR-1470, hsa-miR-1471, hsa-miR-147a, hsa-miR-148a-3p, hsa-miR-148a-5p, hsa-miR-148b-3p, hsa-miR-148b-5p, hsa-miR-149-3p, hsa-miR-149-5p, hsa-miR-150-3p, hsa-miR-150-5p, hsa-miR-151a-5p, hsa-miR-151b, hsa-miR-152-3p, hsa-miR-152-5p, hsa-miR-153-3p, hsa-miR-153-5p, hsa-miR-1537-3p, hsa-miR-1537-5p,
hsa-miR-154-3p, hsa-miR-154-5p, hsa-miR-155-3p, hsa-miR-155-5p, hsa-miR-1587, hsa-miR-15a-5p, hsa-miR-15b-3p, hsa-miR-15b-5p, hsa-miR-16-1-3p, hsa-miR-16-2-3p, hsa-miR-16-5p, hsa-miR-17-3p, hsa-miR-17-5p, hsa-miR-181a-5p, hsa-miR-181b-2-3p, hsa-miR-181b-3p, hsa-miR-181b-5p, hsa-miR-181c-3p, hsa-miR-181c-5p, hsa-miR-181d-5p, hsa-miR-182-5p, hsa-miR-1825, hsa-miR-1827, hsa-miR-183-3p, hsa-miR-183-5p,
hsa-miR-184, hsa-miR-185-3p, hsa-miR-185-5p, hsa-miR-186-3p, hsa-miR-186-5p, hsa-miR-187-5p, hsa-miR-188-3p, hsa-miR-188-5p, hsa-miR-18a-3p, hsa-miR-18a-5p, hsa-miR-18b-3p, hsa-miR-18b-5p, hsa-miR-1908-3p, hsa-miR-1908-5p, hsa-miR-1909-3p, hsa-miR-190a-3p, hsa-miR-190a-5p, hsa-miR-190b-5p, hsa-miR-191-5p, hsa-miR-1910-3p, hsa-miR-1910-5p, hsa-miR-1911-3p, hsa-miR-1912-3p, hsa-miR-1913, hsa-miR-1914-3p,
hsa-miR-1915-3p, hsa-miR-1915-5p, hsa-miR-192-3p, hsa-miR-192-5p, hsa-miR-193a-3p, hsa-miR-193a-5p, hsa-miR-193b-3p, hsa-miR-193b-5p, hsa-miR-194-3p, hsa-miR-194-5p, hsa-miR-195-3p, hsa-miR-195-5p, hsa-miR-196a-3p, hsa-miR-196a-5p, hsa-miR-196b-3p, hsa-miR-196b-5p, hsa-miR-197-3p, hsa-miR-1972, hsa-miR-1976, hsa-miR-198, hsa-miR-199a-3p, hsa-miR-199a-5p, hsa-miR-199b-3p, hsa-miR-199b-5p, hsa-miR-19a-3p,
hsa-miR-19a-5p, hsa-miR-19b-1-5p, hsa-miR-19b-2-5p, hsa-miR-19b-3p, hsa-miR-200a-3p, hsa-miR-200a-5p, hsa-miR-200b-3p, hsa-miR-200b-5p, hsa-miR-200c-3p, hsa-miR-200c-5p, hsa-miR-202-3p, hsa-miR-203a-3p, hsa-miR-203a-5p, hsa-miR-203b-3p, hsa-miR-204-3p, hsa-miR-204-5p, hsa-miR-205-3p, hsa-miR-205-5p, hsa-miR-2052, hsa-miR-2054, hsa-miR-206, hsa-miR-208a-3p, hsa-miR-208a-5p, hsa-miR-208b-3p, hsa-miR-208b-5p,
hsa-miR-20a-3p, hsa-miR-20a-5p, hsa-miR-20b-3p, hsa-miR-20b-5p, hsa-miR-21-3p, hsa-miR-21-5p, hsa-miR-210-3p, hsa-miR-210-5p, hsa-miR-211-3p, hsa-miR-211-5p, hsa-miR-2110, hsa-miR-2113, hsa-miR-2114-5p, hsa-miR-2115-5p, hsa-miR-2116-3p, hsa-miR-2116-5p, hsa-miR-2117, hsa-miR-212-3p, hsa-miR-214-3p, hsa-miR-214-5p, hsa-miR-215-5p, hsa-miR-216a-3p, hsa-miR-216a-5p, hsa-miR-216b-3p, hsa-miR-216b-5p,
hsa-miR-217-5p, hsa-miR-218-1-3p, hsa-miR-218-5p, hsa-miR-219a-1-3p, hsa-miR-219a-2-3p, hsa-miR-219a-5p, hsa-miR-219b-3p, hsa-miR-22-3p, hsa-miR-22-5p, hsa-miR-221-3p, hsa-miR-221-5p, hsa-miR-222-3p, hsa-miR-222-5p, hsa-miR-223-3p, hsa-miR-223-5p, hsa-miR-224-3p, hsa-miR-224-5p, hsa-miR-2276-3p, hsa-miR-2276-5p, hsa-miR-2277-3p, hsa-miR-2278, hsa-miR-2355-3p, hsa-miR-2355-5p, hsa-miR-2392, hsa-miR-23a-3p,
hsa-miR-23a-5p, hsa-miR-23b-3p, hsa-miR-23b-5p, hsa-miR-24-3p, hsa-miR-2467-3p, hsa-miR-2467-5p, hsa-miR-25-3p, hsa-miR-25-5p, hsa-miR-2681-5p, hsa-miR-2682-3p, hsa-miR-2682-5p, hsa-miR-26a-1-3p, hsa-miR-26a-2-3p, hsa-miR-26a-5p, hsa-miR-26b-3p, hsa-miR-26b-5p, hsa-miR-27a-3p, hsa-miR-27a-5p, hsa-miR-27b-3p, hsa-miR-28-3p, hsa-miR-28-5p, hsa-miR-2861, hsa-miR-2909, hsa-miR-296-3p, hsa-miR-296-5p,
hsa-miR-297, hsa-miR-298, hsa-miR-299-3p, hsa-miR-299-5p, hsa-miR-29a-3p, hsa-miR-29a-5p, hsa-miR-29b-1-5p, hsa-miR-29b-3p, hsa-miR-29c-3p, hsa-miR-29c-5p, hsa-miR-300, hsa-miR-301a-3p, hsa-miR-301a-5p, hsa-miR-301b-3p, hsa-miR-301b-5p, hsa-miR-302a-3p, hsa-miR-302a-5p, hsa-miR-302b-3p, hsa-miR-302b-5p, hsa-miR-302c-3p, hsa-miR-302c-5p, hsa-miR-302d-3p, hsa-miR-302d-5p, hsa-miR-302e, hsa-miR-302f,
hsa-miR-3064-3p, hsa-miR-3065-3p, hsa-miR-3065-5p, hsa-miR-3074-5p, hsa-miR-30a-3p, hsa-miR-30a-5p, hsa-miR-30b-3p, hsa-miR-30b-5p, hsa-miR-30c-1-3p, hsa-miR-30c-2-3p, hsa-miR-30c-5p, hsa-miR-30d-3p, hsa-miR-30d-5p, hsa-miR-30e-3p, hsa-miR-30e-5p, hsa-miR-31-3p, hsa-miR-31-5p, hsa-miR-3116, hsa-miR-3117-3p, hsa-miR-3119, hsa-miR-3120-3p, hsa-miR-3120-5p, hsa-miR-3121-5p, hsa-miR-3122, hsa-miR-3123,
hsa-miR-3124-3p, hsa-miR-3125, hsa-miR-3126-3p, hsa-miR-3126-5p, hsa-miR-3127-3p, hsa-miR-3127-5p, hsa-miR-3128, hsa-miR-3129-3p, hsa-miR-3129-5p, hsa-miR-3130-5p, hsa-miR-3133, hsa-miR-3134, hsa-miR-3135a, hsa-miR-3135b, hsa-miR-3136-5p, hsa-miR-3137, hsa-miR-3138, hsa-miR-3139, hsa-miR-3140-3p, hsa-miR-3140-5p, hsa-miR-3143, hsa-miR-3144-3p, hsa-miR-3145-5p, hsa-miR-3147, hsa-miR-3148,
hsa-miR-3149, hsa-miR-3150a-3p, hsa-miR-3150b-3p, hsa-miR-3151-5p, hsa-miR-3152-3p, hsa-miR-3153, hsa-miR-3154, hsa-miR-3155a, hsa-miR-3155b, hsa-miR-3156-3p, hsa-miR-3156-5p, hsa-miR-3157-3p, hsa-miR-3157-5p, hsa-miR-3158-5p, hsa-miR-3159, hsa-miR-3160-3p, hsa-miR-3160-5p, hsa-miR-3161, hsa-miR-3162-3p, hsa-miR-3163, hsa-miR-3165, hsa-miR-3168, hsa-miR-3169, hsa-miR-3170, hsa-miR-3173-3p,
hsa-miR-3175, hsa-miR-3176, hsa-miR-3178, hsa-miR-3179, hsa-miR-3180, hsa-miR-3180-3p, hsa-miR-3180-5p, hsa-miR-3183, hsa-miR-3184-5p, hsa-miR-3185, hsa-miR-3187-3p, hsa-miR-3187-5p, hsa-miR-3188, hsa-miR-3189-5p, hsa-miR-3190-3p, hsa-miR-3190-5p, hsa-miR-3191-5p, hsa-miR-3192-5p, hsa-miR-3194-3p, hsa-miR-3194-5p, hsa-miR-3196, hsa-miR-3197, hsa-miR-3199, hsa-miR-32-3p, hsa-miR-32-5p,
hsa-miR-3200-5p, hsa-miR-3201, hsa-miR-3202, hsa-miR-320a-3p, hsa-miR-320b, hsa-miR-320c, hsa-miR-323a-3p, hsa-miR-323a-5p, hsa-miR-323b-3p, hsa-miR-323b-5p, hsa-miR-324-3p, hsa-miR-324-5p, hsa-miR-326, hsa-miR-328-3p, hsa-miR-328-5p, hsa-miR-329-3p, hsa-miR-329-5p, hsa-miR-330-3p, hsa-miR-330-5p, hsa-miR-331-3p, hsa-miR-331-5p, hsa-miR-335-3p, hsa-miR-335-5p, hsa-miR-338-3p, hsa-miR-339-3p,
hsa-miR-339-5p, hsa-miR-33a-3p, hsa-miR-33a-5p, hsa-miR-33b-5p, hsa-miR-340-5p, hsa-miR-342-3p, hsa-miR-342-5p, hsa-miR-345-3p, hsa-miR-345-5p, hsa-miR-346, hsa-miR-34a-3p, hsa-miR-34a-5p, hsa-miR-34b-3p, hsa-miR-34b-5p, hsa-miR-34c-3p, hsa-miR-34c-5p, hsa-miR-3529-3p, hsa-miR-3529-5p, hsa-miR-3605-5p, hsa-miR-3606-3p, hsa-miR-3606-5p, hsa-miR-3609, hsa-miR-361-3p, hsa-miR-361-5p, hsa-miR-3611,
hsa-miR-3612, hsa-miR-3613-3p, hsa-miR-3613-5p, hsa-miR-3614-3p, hsa-miR-3614-5p, hsa-miR-3615, hsa-miR-3616-3p, hsa-miR-3616-5p, hsa-miR-3617-3p, hsa-miR-3617-5p, hsa-miR-3618, hsa-miR-3619-3p, hsa-miR-3619-5p, hsa-miR-362-3p, hsa-miR-362-5p, hsa-miR-3620-3p, hsa-miR-3620-5p, hsa-miR-3622a-3p, hsa-miR-3622b-3p, hsa-miR-3622b-5p, hsa-miR-363-3p, hsa-miR-363-5p, hsa-miR-3646, hsa-miR-3648, hsa-miR-3649,
hsa-miR-3650, hsa-miR-3652, hsa-miR-3655, hsa-miR-3657, hsa-miR-3658, hsa-miR-3659, hsa-miR-365a-3p, hsa-miR-365a-5p, hsa-miR-365b-3p, hsa-miR-365b-5p, hsa-miR-3662, hsa-miR-3663-3p, hsa-miR-3663-5p, hsa-miR-3664-3p, hsa-miR-3664-5p, hsa-miR-3665, hsa-miR-3666, hsa-miR-3667-3p, hsa-miR-3668, hsa-miR-367-3p, hsa-miR-367-5p, hsa-miR-3671, hsa-miR-3672, hsa-miR-3674, hsa-miR-3675-3p,
hsa-miR-3678-3p, hsa-miR-3678-5p, hsa-miR-3679-3p, hsa-miR-3681-3p, hsa-miR-3681-5p, hsa-miR-3682-5p, hsa-miR-3685, hsa-miR-3686, hsa-miR-3688-5p, hsa-miR-3689a-3p, hsa-miR-3689b-3p, hsa-miR-3689c, hsa-miR-3689d, hsa-miR-369-3p, hsa-miR-3690, hsa-miR-3691-3p, hsa-miR-3691-5p, hsa-miR-3692-3p, hsa-miR-3692-5p, hsa-miR-370-3p, hsa-miR-370-5p, hsa-miR-3714, hsa-miR-371a-3p, hsa-miR-371a-5p, hsa-miR-371b-3p,
hsa-miR-371b-5p, hsa-miR-372-3p, hsa-miR-372-5p, hsa-miR-373-3p, hsa-miR-373-5p, hsa-miR-374a-3p, hsa-miR-374a-5p, hsa-miR-374b-5p, hsa-miR-374c-5p, hsa-miR-375-3p, hsa-miR-376a-3p, hsa-miR-376a-5p, hsa-miR-376b-3p, hsa-miR-376b-5p, hsa-miR-376c-3p, hsa-miR-376c-5p, hsa-miR-377-3p, hsa-miR-377-5p, hsa-miR-378a-3p, hsa-miR-378a-5p, hsa-miR-378b, hsa-miR-378c, hsa-miR-378d, hsa-miR-378e, hsa-miR-378f,
hsa-miR-378g, hsa-miR-378h, hsa-miR-378i, hsa-miR-378j, hsa-miR-379-3p, hsa-miR-379-5p, hsa-miR-380-5p, hsa-miR-381-3p, hsa-miR-381-5p, hsa-miR-382-3p, hsa-miR-382-5p, hsa-miR-383-3p, hsa-miR-383-5p, hsa-miR-384, hsa-miR-3907, hsa-miR-3909, hsa-miR-3910, hsa-miR-3911, hsa-miR-3912-5p, hsa-miR-3913-5p, hsa-miR-3914, hsa-miR-3915, hsa-miR-3916, hsa-miR-3919, hsa-miR-3921,
hsa-miR-3922-3p, hsa-miR-3922-5p, hsa-miR-3924, hsa-miR-3925-5p, hsa-miR-3927-3p, hsa-miR-3927-5p, hsa-miR-3928-3p, hsa-miR-3929, hsa-miR-3934-5p, hsa-miR-3935, hsa-miR-3936, hsa-miR-3937, hsa-miR-3938, hsa-miR-3940-5p, hsa-miR-3941, hsa-miR-3942-3p, hsa-miR-3943, hsa-miR-3972, hsa-miR-3973, hsa-miR-3975, hsa-miR-3976, hsa-miR-3977, hsa-miR-409-3p, hsa-miR-409-5p, hsa-miR-410-3p,
hsa-miR-411-3p, hsa-miR-411-5p, hsa-miR-412-3p, hsa-miR-421, hsa-miR-422a, hsa-miR-423-3p, hsa-miR-423-5p, hsa-miR-424-5p, hsa-miR-425-5p, hsa-miR-4251, hsa-miR-4252, hsa-miR-4253, hsa-miR-4254, hsa-miR-4255, hsa-miR-4256, hsa-miR-4257, hsa-miR-4258, hsa-miR-4260, hsa-miR-4261, hsa-miR-4262, hsa-miR-4263, hsa-miR-4264, hsa-miR-4265, hsa-miR-4266, hsa-miR-4267,
hsa-miR-4268, hsa-miR-4270, hsa-miR-4271, hsa-miR-4272, hsa-miR-4273, hsa-miR-4274, hsa-miR-4275, hsa-miR-4276, hsa-miR-4277, hsa-miR-4279, hsa-miR-4281, hsa-miR-4282, hsa-miR-4283, hsa-miR-4284, hsa-miR-4286, hsa-miR-4287, hsa-miR-4289, hsa-miR-429, hsa-miR-4290, hsa-miR-4291, hsa-miR-4292, hsa-miR-4295, hsa-miR-4296, hsa-miR-4297, hsa-miR-4299,
hsa-miR-4300, hsa-miR-4301, hsa-miR-4302, hsa-miR-4305, hsa-miR-4306, hsa-miR-4307, hsa-miR-4308, hsa-miR-431-5p, hsa-miR-4310, hsa-miR-4311, hsa-miR-4312, hsa-miR-4313, hsa-miR-4314, hsa-miR-4315, hsa-miR-4316, hsa-miR-4317, hsa-miR-4318, hsa-miR-432-3p, hsa-miR-4322, hsa-miR-4324, hsa-miR-4325, hsa-miR-4326, hsa-miR-4328, hsa-miR-4329, hsa-miR-433-3p,
hsa-miR-433-5p, hsa-miR-4418, hsa-miR-4420, hsa-miR-4421, hsa-miR-4422, hsa-miR-4423-3p, hsa-miR-4423-5p, hsa-miR-4424, hsa-miR-4425, hsa-miR-4426, hsa-miR-4427, hsa-miR-4428, hsa-miR-4430, hsa-miR-4432, hsa-miR-4433a-3p, hsa-miR-4433a-5p, hsa-miR-4433b-3p, hsa-miR-4433b-5p, hsa-miR-4434, hsa-miR-4435, hsa-miR-4436a, hsa-miR-4436b-3p, hsa-miR-4436b-5p, hsa-miR-4438, hsa-miR-4439,
hsa-miR-4441, hsa-miR-4446-3p, hsa-miR-4447, hsa-miR-4450, hsa-miR-4452, hsa-miR-4453, hsa-miR-4455, hsa-miR-4456, hsa-miR-4458, hsa-miR-4464, hsa-miR-4465, hsa-miR-4467, hsa-miR-4468, hsa-miR-4469, hsa-miR-4471, hsa-miR-4472, hsa-miR-4474-3p, hsa-miR-4477a, hsa-miR-4478, hsa-miR-448, hsa-miR-4480, hsa-miR-4482-5p, hsa-miR-4483, hsa-miR-4485-5p, hsa-miR-4486,
hsa-miR-4487, hsa-miR-4488, hsa-miR-4490, hsa-miR-4491, hsa-miR-4492, hsa-miR-4493, hsa-miR-4495, hsa-miR-4496, hsa-miR-4498, hsa-miR-449a, hsa-miR-449b-3p, hsa-miR-449b-5p, hsa-miR-449c-5p, hsa-miR-4500, hsa-miR-4502, hsa-miR-4504, hsa-miR-4505, hsa-miR-4506, hsa-miR-4507, hsa-miR-4508, hsa-miR-450a-1-3p, hsa-miR-450a-2-3p, hsa-miR-450b-3p, hsa-miR-4510, hsa-miR-4511,
hsa-miR-4513, hsa-miR-4514, hsa-miR-4516, hsa-miR-4517, hsa-miR-4519, hsa-miR-451a, hsa-miR-451b, hsa-miR-452-5p, hsa-miR-4524a-3p, hsa-miR-4524a-5p, hsa-miR-4524b-3p, hsa-miR-4524b-5p, hsa-miR-4525, hsa-miR-4527, hsa-miR-4529-5p, hsa-miR-4530, hsa-miR-4531, hsa-miR-4533, hsa-miR-4534, hsa-miR-4535, hsa-miR-4537, hsa-miR-4538, hsa-miR-4539, hsa-miR-454-3p, hsa-miR-454-5p,
hsa-miR-455-3p, hsa-miR-455-5p, hsa-miR-4632-3p, hsa-miR-4632-5p, hsa-miR-4633-3p, hsa-miR-4635, hsa-miR-4638-3p, hsa-miR-4638-5p, hsa-miR-4639-3p, hsa-miR-4639-5p, hsa-miR-4640-5p, hsa-miR-4641, hsa-miR-4642, hsa-miR-4643, hsa-miR-4644, hsa-miR-4645-3p, hsa-miR-4645-5p, hsa-miR-4646-3p, hsa-miR-4646-5p, hsa-miR-4647, hsa-miR-4648, hsa-miR-4649-3p, hsa-miR-4650-3p, hsa-miR-4650-5p, hsa-miR-4651,
hsa-miR-4653-3p, hsa-miR-4653-5p, hsa-miR-4654, hsa-miR-4655-5p, hsa-miR-4656, hsa-miR-4657, hsa-miR-4658, hsa-miR-4659a-3p, hsa-miR-4659b-3p, hsa-miR-466, hsa-miR-4660, hsa-miR-4662a-3p, hsa-miR-4662a-5p, hsa-miR-4662b, hsa-miR-4664-5p, hsa-miR-4665-5p, hsa-miR-4666a-3p, hsa-miR-4666a-5p, hsa-miR-4666b, hsa-miR-4667-3p, hsa-miR-4667-5p, hsa-miR-4668-3p, hsa-miR-4668-5p, hsa-miR-4669, hsa-miR-4670-3p,
hsa-miR-4671-3p, hsa-miR-4672, hsa-miR-4673, hsa-miR-4675, hsa-miR-4676-3p, hsa-miR-4677-3p, hsa-miR-4677-5p, hsa-miR-4678, hsa-miR-4679, hsa-miR-4680-3p, hsa-miR-4680-5p, hsa-miR-4681, hsa-miR-4682, hsa-miR-4685-3p, hsa-miR-4685-5p, hsa-miR-4686, hsa-miR-4688, hsa-miR-4689, hsa-miR-4690-3p, hsa-miR-4691-3p, hsa-miR-4691-5p, hsa-miR-4692, hsa-miR-4693-3p, hsa-miR-4693-5p, hsa-miR-4694-3p,
hsa-miR-4695-3p, hsa-miR-4695-5p, hsa-miR-4697-3p, hsa-miR-4697-5p, hsa-miR-4698, hsa-miR-4699-3p, hsa-miR-4700-3p, hsa-miR-4700-5p, hsa-miR-4701-3p, hsa-miR-4701-5p, hsa-miR-4703-3p, hsa-miR-4705, hsa-miR-4706, hsa-miR-4707-3p, hsa-miR-4708-5p, hsa-miR-4709-3p, hsa-miR-4709-5p, hsa-miR-4710, hsa-miR-4711-3p, hsa-miR-4712-5p, hsa-miR-4713-5p, hsa-miR-4714-5p, hsa-miR-4715-3p, hsa-miR-4715-5p, hsa-miR-4716-3p
